# RBM28

Organism: Homo sapiens
Source: Enrichr library huMAP
Set type: proteins that physically interact with the named protein or belong to its complex
Resource: http://proteincomplexes.org/

Genes (16):
- TENT4B (terminal nucleotidyltransferase 4B)
- NOP56 (NOP56 ribonucleoprotein)
- LYAR (Ly1 antibody reactive)
- MPHOSPH10 (M-phase phosphoprotein 10)
- EBNA1BP2 (EBNA1 binding protein 2)
- PES1 (pescadillo ribosomal biogenesis factor 1)
- LARP7 (La ribonucleoprotein 7, transcriptional regulator)
- FYTTD1 (forty-two-three domain containing 1)
- RPF2 (ribosome production factor 2 homolog)
- RIOX2 (ribosomal oxygenase 2)
- STAU2 (staufen double-stranded RNA binding protein 2)
- RPS5 (ribosomal protein S5)
- IMP4 (IMP U3 small nucleolar ribonucleoprotein 4)
- DHX30 (DExH-box helicase 30)
- MYBBP1A (MYB binding protein 1a)
- DKC1 (dyskerin pseudouridine synthase 1)
